regulation of postsynapse to nucleus signaling pathway
Homo sapiens, SynGO expert annotations, shown on human orthologs

Identifier: GO:1905539
Parent terms: under postsynapse to nucleus signaling pathway

Genes annotated directly (2):
- JAK2 (Janus kinase 2): (Intact tissue, Antagonist / agonist, Confocal) PMID 22284190
- WNT3A (Wnt family member 3A): (Intact tissue, Antagonist / agonist, Confocal) PMID 16501258
